tongue squamous cell carcinoma
Caenorhabditis elegans, Alliance of Genome Resources disease annotations

A head and neck squamous cell carcinoma that is located in the tongue.

Identifier: DOID:0050865
Synonyms: SCCT
Parent terms: is a head and neck squamous cell carcinoma; is a tongue cancer
Evidence codes: IEA electronic annotation

Associated genes (23):
- fnci-1 (FANCI helical domain-containing protein): marker via orthology, IEA based on FANCI (Hsa)
- F11E6.8 (Protein kinase domain-containing protein;Serine-threonine/tyrosine-protein kinase catalytic domain-containing protein): marker via orthology, IEA based on MET (Hsa)
- fubl-2 (K Homology domain-containing protein): marker via orthology, IEA based on FUBP1 (Hsa)
- aat-3 (Large neutral amino acids transporter small subunit 1): marker via orthology, IEA based on SLC7A5 (Hsa); IEA based on SLC7A11 (Hsa)
- aat-2 (Amino Acid Transporter): marker via orthology, IEA based on SLC7A5 (Hsa)
- let-23 (Receptor tyrosine-protein kinase let-23;receptor protein-tyrosine kinase): marker via orthology, IEA based on ERBB3 (Hsa); IEA based on ERBB4 (Hsa)
- fubl-3 (K Homology domain-containing protein): marker via orthology, IEA based on FUBP1 (Hsa)
- cav-1 (Caveolin;Caveolin-1): marker via orthology, IEA based on CAV2 (Hsa)
- cki-2 (Cyclin-dependent kinase inhibitor domain-containing protein): marker via orthology, IEA based on CDKN1A (Hsa)
- aat-1 (Large neutral amino acids transporter small subunit 1): marker via orthology, IEA based on SLC7A5 (Hsa); IEA based on SLC7A11 (Hsa)
- ced-9 (Apoptosis regulator ced-9): marker via orthology, IEA based on BCL2 (Hsa)
- cyd-1 (G1/S-specific cyclin-D): marker via orthology, IEA based on CCND1 (Hsa)
- sek-6 (mitogen-activated protein kinase kinase): marker via orthology, IEA based on MAP2K4 (Hsa)
- glt-4 (Amino acid transporter;Putative sodium-dependent excitatory amino acid transporter glt-4): marker via orthology, IEA based on SLC1A5 (Hsa)
- fubl-1 (K Homology domain-containing protein): marker via orthology, IEA based on FUBP1 (Hsa)
- mkk-4 (MAP kinase kinase mkk-4): marker via orthology, IEA based on MAP2K4 (Hsa)
- sox-2 (HMG box domain-containing protein;Transcription factor sox-2): marker via orthology, IEA based on SOX2 (Hsa)
- K03B8.6 (uncharacterized protein): marker via orthology, IEA based on MMP9 (Hsa)
- atgp-2 (Glycosyl hydrolase family 13 catalytic domain-containing protein): marker via orthology, IEA based on SLC3A2 (Hsa)
- fubl-4 (K Homology domain-containing protein): marker via orthology, IEA based on FUBP1 (Hsa)
- atgp-1 (Aamy domain-containing protein;alpha-glucosidase): marker via orthology, IEA based on SLC3A2 (Hsa)
- adah-1 (adenosine deaminase): marker via orthology, IEA based on ADA (Hsa)
- jun-1 (BZIP domain-containing protein;Transcription factor jun-1): marker via orthology, IEA based on JUN (Hsa), JUNB (Hsa), JUND (Hsa)
